positive regulation of cell growth involved in cardiac muscle cell development (GO:0061051)
Rattus norvegicus, miEAA, GO Annotations mature

microRNAs (2):
rno-miR-19a-3p rno-miR-19b-3p
